Organism: Mus musculus
Source: singleCellBase
Tissue: Splenocytes

Markers, PMID 32699843 (2):
- Ccr2 (C-C motif chemokine receptor 2)
- Ly6c2 (lymphocyte antigen 6 family memberC2)

Cell type: Monocytes, Splenocytes
Papers: An Agonistic Anti-CD137 Antibody Disrupts Lymphoid Follicle Structure and T-Cell-Dependent Antibody Responses
